# transmedullary neuron Tm27

Organism: Drosophila melanogaster
Source: FlyBase phenotype annotations (phenotypic class, or the anatomical structure affected)

Transmedullary neuron that terminates in lobula layer 4. It also has arborizations in medulla layers M1, M4, M5, M8, M9 and M10 (Hasegawa et al., 2011).

Genes whose perturbation gives this phenotype (1):
- vvl (ventral veins lacking): vvl<dfr-E82> (somatic clone) PMID:21303851

Identifier: FBbt:00003815
Synonyms: Tm27
Parent terms: is a transmedullary neuron
